Organism: Xenopus tropicalis
Source: Gene Ontology annotations
Aspect: molecular function
Evidence codes: IEA electronic annotation

Genes annotated directly (1):
- nceh1 (neutral cholesterol ester hydrolase 1): enables, IEA

GO term: acetylalkylglycerol acetylhydrolase activity
Catalysis of the reaction: 2-acetyl-1-alkyl-sn-glycerol + H2O = 1-alkyl-sn-glycerol + acetate + H+.
Identifier: GO:0047378
Parent terms: is a carboxylic ester hydrolase activity
